# regulation of epidermal growth factor receptor signaling pathway

Organism: Canis lupus familiaris
Source: Gene Ontology annotations
Aspect: biological process
Evidence codes: IBA biological aspect of ancestor; IEA electronic annotation

Any process that modulates the frequency, rate or extent of epidermal growth factor receptor signaling pathway activity.

Genes annotated directly (2):
- MVB12B (multivesicular body subunit 12B): involved in, IBA; IEA
- RHBDF2 (rhomboid 5 homolog 2): involved in, IBA; IEA

Genes annotated directly: involved in, IEA (5):
WDR54, FER, MVB12A, RHBDF1, CDH13

Further genes annotated to more specific terms (35):
SPRY2, SHKBP1, RALB, HIP1, MVP, CBL, HIP1R, SPRY3, GPER1, SPRY1, ADRA2A, ANTXR1, CCDC88A, PTPRJ, ZFYVE28, AGT, ERRFI1, PDE6G, NUP62, NEU3, RAB7A, SH3GL2, TNK2, CNOT9, CBLC,
AGR2, PDE6H, TSG101, TGFB1, AFAP1L2, EGFR, MMP9, SPRY4, RALA, SACK1B

Identifier: GO:0042058
Synonyms: regulation of EGF receptor signaling pathway; regulation of EGF receptor signalling pathway; regulation of EGFR signaling pathway
Parent terms: is a regulation of ERBB signaling pathway
Regulates: regulates epidermal growth factor receptor signaling pathway
Child terms with annotated genes: negative regulation of epidermal growth factor receptor signaling pathway (16); positive regulation of epidermal growth factor receptor signaling pathway (19)
